Organism: Bos taurus
Source: Gene Ontology annotations
Aspect: biological process
Evidence codes: IBA biological aspect of ancestor; IEA electronic annotation; ISS sequence or structural similarity

Genes annotated directly (3):
- ZNF692 (zinc finger protein 692): involved in, ISS
- LOC112443696 (glycine N-methyltransferase): involved in, IBA
- FBP1 (fructose-bisphosphatase 1): involved in, ISS

Genes annotated directly: involved in, IEA (4):
- CRY1 (cryptochrome circadian regulator 1)
- DGKQ (diacylglycerol kinase theta)
- OGT (O-linked N-acetylglucosamine (GlcNAc) transferase)
- PDK2 (pyruvate dehydrogenase kinase 2)

Further genes annotated to more specific terms (23):
- ADIPOQ (adiponectin, C1Q and collagen domain containing)
- C1QTNF12 (C1q and TNF related 12)
- C1QTNF3 (C1q and TNF related 3)
- CTDSPL2 (CTD small phosphatase like 2)
- DDB1 (damage specific DNA binding protein 1)
- EP300 (E1A binding protein p300)
- ERFE (erythroferrone)
- FOXO1 (forkhead box O1)
- GCG (glucagon)
- GCK (glucokinase)
- KAT2A (lysine acetyltransferase 2A)
- MST1 (macrophage stimulating 1)
- MTCL2 (microtubule crosslinking factor 2)
- NR0B1 (nuclear receptor subfamily 0 group B member 1)
- PGP (phosphoglycolate phosphatase)
- PRKACA (protein kinase cAMP-activated catalytic subunit alpha)
- PRKAG1 (protein kinase AMP-activated non-catalytic subunit gamma 1)
- PRKAG2 (protein kinase AMP-activated non-catalytic subunit gamma 2)
- PRKAG3 (protein kinase AMP-activated non-catalytic subunit gamma 3)
- SIK1 (salt inducible kinase 1)
- SIRT1 (sirtuin 1)
- SIRT6 (sirtuin 6)
- SIRT7 (sirtuin 7)

GO term: regulation of gluconeogenesis
Any process that modulates the frequency, rate or extent of gluconeogenesis, the formation of glucose from noncarbohydrate precursors, such as pyruvate, amino acids and glycerol.
Identifier: GO:0006111
Parent terms: is a regulation of glucose metabolic process; is a regulation of carbohydrate biosynthetic process
Regulates: regulates gluconeogenesis
Child terms with annotated genes: negative regulation of gluconeogenesis (14); positive regulation of gluconeogenesis (11)
